Regulator: STAT6 (signal transducer and activator of transcription 6)
Organism: Homo sapiens
Source: RegNetwork

Targets (381):
ABCC4, ABI1, ACAA2, ACTBL2, ACVR1, ADAMTS1, ADAMTS12, ADRA2B, AEBP1, ALG14, ALOX12, ALOX15, AMBP, AMIGO3, ANGPT1, ANK3, ANKRD39, APBB1, ARF3, ARHGAP36, ARHGAP44, ARID4B, ARRDC5, ASCL3, ASPH,
ATP1B4, ATXN7L2, BCL2L1, BCL2L12, BCL6, BCLAF1, BET1, BHLHE22, BMPR1B, BOC, BRAT1, C5orf58, CACNA1D, CALB2, CALD1, CBL, CCDC14, CCL11, CCL17, CCL2, CCL26, CCND1, CCND2, CCND3, CD40,
CDK16, CDKN2C, CEACAM6, CEBPB, CENPBD2P, CEP15, CEP41, CERT1, CFAP95-DT, CHRFAM7A, CHST14, CISH, CLEC1B, CNOT6, CNR1, COL1A1, COL1A2, COQ8B, COX5B, CPEB4, CPSF2, CREBBP, CREM, CRPPA-AS1, CXCL14,
CXCL17, CXCL8, CYP2E1, CYSLTR1, DACT1, DBP, DCLRE1C, DCTN5, DDA1, DDX19B, DENND4A, DRC7, DTX2, DUSP1, EDN2, EGLN3, EGR1, EHMT2, EIF4E, ELMO1, ELMO2, EP300, EPB41L1, ESCO2, ETS1,
ETV3, ETV5, F9, FAT2, FBXL9P, FCER2, FCGR1A, FCGR1BP, FCGR1CP, FERMT2, FGA, FOS, FOSB, FOXN3-AS1, FOXP1, GART, GEN1, GFAP, GFRA1, GLTPD2, GLYCAM1, GMPPB, GPR179, GSK3A, H3C14,
H6PD, HACE1, HHATL, HJV, HNRNPA3P1, HOMER2, HOOK2, HOXA10-AS, HOXA2, HOXB3, HOXB4, HOXB7, HPN-AS1, HSD3B2, HSD3B7, ID3, IFT80, IKZF4, IL13, IL18BP, IL1R1, IL4, IL4R, ILK, INTS5,
IRAK4, IRF1, IRF2BP1, IRF4, IRF9, ITGA2B, ITIH1, ITIH4, ITPKC, JAK1, JAK2, JAK3, JUN, KCNJ2-AS1, KCNK6, KCNQ4, KERA, KIF4A, KLF5, KRTAP21-3, LCMT2, LINC00558, LINC00968, LINC01270, LINC01619,
LMO1, LOC100270804, LPO, LPP, LPP-AS2, LRP1B, LTA, LY6H, MAN1A1, MAP2K3, MAP3K14, MAPK12, MAPKAPK3, MARCHF11, MASP2, MED24, MED9, MGAT1, MID1, MIR1193, MIR1197, MIR1205, MIR145, MIR146B, MIR26B,
MIR3064, MIR323A, MIR329-1, MIR329-2, MIR369, MIR377, MIR409, MIR412, MIR4257, MIR4281, MIR4734, MIR4740, MIR494, MIR496, MIR5047, MIR541, MIR711, MIR758, MIR92B, MNT, MPPED2, MRPL10, MRPL23-AS1, MRPL34, MYC,
NBEA, NCDN, NCOA1, NDUFS2, NFKB1, NMI, NOA1, NOP9, NPBWR2, NPPC, NPTX2, NT5C2, OPRM1, ORC4, ORMDL3, OSCAR, OSM, OXA1L, PABIR3, PCDHGA3, PCOLCE, PCSK5, PDE4D, PDF, PDIA5,
PHETA2, PIAS1, PIAS2, PIAS3, PIAS4, PIK3R5, PIM1, PITPNB, PKLR, PLA2G3, PLEC, POLA1, POLD3, POLG2, POLR1A, PPP2R3A, PRDM1, PRICKLE1, PRKCQ-AS1, PRKCZ, PRKD1, PRPF4, PRPH, PRSS27, PSD,
PSMD3, PTGES3L, PTGES3L-AARSD1, PTGS2, PTPN6, PYGM, PZP2P, RAB10, RAD54L2, RANBP1, RARG, RASA1, RBIS, RBM3, RELA, RFX4, RGL3, RGS20, RHBDL3, RHOA, RIT1, RNASE13, RNF41, RPL26, RRAS,
SARM1, SATB1, SCAF11, SDCBP2-AS1, SDHAF2, SELE, SELP, SERPINI1, SERTAD3, SHANK2, SIDT1, SIM2, SLC13A1, SLC1A5, SLC1A7, SLC25A14, SLC26A4, SLC26A6, SLC9A5, SLC9A6, SNCB, SND1, SNORD37, SOCS1, SOCS2,
SOCS3, SOCS4, SOCS5, SOCS7, SOD1, SPEF1, SPHK1, SPIN4, SRC, SSBP4, STAT1, STAT2, STAT5A, STAT6, STEAP4, SYMPK, SYNPO, TAL1, TCF4, TET2, TFAP2C, TGFB3, THAP4, THAP8, THPO,
TLCD1, TLR4, TMEM100, TMEM253, TMEM43, TMEM60, TMEM74B, TMPRSS13, TNF, TRAPPC11, TRIM10, TRIM3, TSC22D1-AS1, TXNDC17, TYK2, UBE2L3, ULK4P1, ULK4P2, ULK4P3, USP6NL, VASN, VCAN, VIP, VRK1, WDR81,
WNT5A, WSB1, ZBED6, ZBTB3, ZNF582, ZNF689
